Organism: Xenopus tropicalis
Source: Gene Ontology annotations
Aspect: biological process
Evidence codes: IEA electronic annotation; ISS sequence or structural similarity

Genes annotated directly (2):
- slc25a23 (solute carrier family 25 member 23): acts upstream of or within, IEA
- slc25a24 (solute carrier family 25 member 24): acts upstream of or within, ISS

Further genes annotated to more specific terms (13):
calhm1, calhm2, calhm3, calhm4, calhm5, calhm6, lrrc8e, slc17a9, slc25a25, slc25a4, slc25a42, slc25a5, slc35b2

GO term: adenine nucleotide transport
The directed movement of adenine nucleotides, ATP, ADP, and/or AMP, into, out of or within a cell, or between cells, by means of some agent such as a transporter or pore.
Identifier: GO:0051503
Parent terms: is a purine nucleotide transport
Child terms with annotated genes: ADP transport (6); ATP transport (13); 3'-phosphoadenosine 5'-phosphosulfate transport (1); AMP transport (1); cyclic-GMP-AMP transmembrane import across plasma membrane (1)
